Organism: Mus musculus
Source: Enrichr library MGI Mammalian Phenotype 2017
Set type: genes associated with a phenotype

Genes (31):
- Il4 (interleukin 4)
- Clec4n (C-type lectin domain family 4, member n)
- Tnfsf12 (tumor necrosis factor (ligand) superfamily, member 12)
- Orai1 (ORAI calcium release-activated calcium modulator 1)
- Ccr4 (C-C motif chemokine receptor 4)
- Icosl (icos ligand)
- Peli1 (pellino 1)
- Sdc1 (syndecan 1)
- Adora2a (adenosine A2a receptor)
- Tnfrsf14 (tumor necrosis factor receptor superfamily, member 14 (herpesvirus entry mediator))
- Ccr6 (C-C motif chemokine receptor 6)
- Adora2b (adenosine A2b receptor)
- Tlr2 (toll-like receptor 2)
- Ifng (interferon gamma)
- Dusp4 (dual specificity phosphatase 4)
- Lpar2 (lysophosphatidic acid receptor 2)
- Fos (Fos proto-oncogene, AP-1 transcription factor subunit)
- Il17rb (interleukin 17 receptor B)
- Lif (leukemia inhibitory factor)
- Tnfsf13 (tumor necrosis factor (ligand) superfamily, member 13)
- Siglec1 (sialic acid binding Ig-like lectin 1, sialoadhesin)
- Nfil3 (nuclear factor, interleukin 3, regulated)
- Ccr1 (C-C motif chemokine receptor 1)
- Hdac6 (histone deacetylase 6)
- Cd19 (CD19 antigen)
- Myd88 (myeloid differentiation primary response gene 88)
- Tlr4 (toll-like receptor 4)
- Fcer1g (Fc receptor, IgE, high affinity I, gamma polypeptide)
- Il13 (interleukin 13)
- Col10a1 (collagen, type X, alpha 1)
- Sash3 (SAM and SH3 domain containing 3)

Set: MP:0008661 decreased interleukin-10 secretion
